Phenotype: abnormal protein localization to plasma membrane during vegetative growth
Species: Schizosaccharomyces pombe
Database: PomBase single-locus phenotype annotations
Description: A cell phenotype observed in the vegetative growth phase of the life cycle in which the localization of a protein to the plasma membrane is abnormal.
Identifier: FYPO:0002125
Synonyms: abnormal protein localisation to plasma membrane during vegetative growth; abnormal protein localization in plasma membrane during vegetative growth
Parent terms: is a abnormal protein localization to plasma membrane
Child terms with annotated genes: abolished protein localization to plasma membrane during vegetative growth (28); increased protein localization to plasma membrane during vegetative growth (9); abnormal protein localization to plasma membrane at cell division site during vegetative growth (6); decreased protein localization to plasma membrane during vegetative growth (18)

Genes whose perturbation gives this phenotype (1):
- nse6 (Smc5-6 complex non-SMC subunit Nse6): cor-C (unknown, Not assayed or wild type, microscopy) PMID:10574765

Further genes annotated to more specific terms (50):
blt1 iml1 ras1 bch1 pik1 lam2 imt3 mam2 pka1 mac1 ctr4 erg5 ksg1 spo9 gtr2 cdc15 cat1 any1 tcb3 imt2 cdc42 rho1 gtr1 erg4 its3
npr3 apm1 ctr5 pps1 pub1 ric1 opy1 tcb1 imt1 vas2 css1 rga7 mid1 erg6 duc1 pom1 npr2 apl4 sec3 apl2 efr3 erg2 tea4 byr2 ryh1
